Organism: Homo sapiens
Source: ChEA3 tissue library, breast
Content: genes co-expressed with the factor in samples of this tissue

Co-expressed genes (300):
SOCS3, RASIP1, ARHGEF15, EGFLAM, SCN4B, CD300LG, KANK3, DIPK2B, C2CD4B, CDH5, GJA4, EPAS1, TIE1, C1QTNF1, HSPA12B, EMP1, PTPRB, SEMA3G, TEK, EHD2, MEOX1, SCARF1, ADGRL4, VWF, SYNPO,
NOTCH4, DOC2B, PDE2A, ITIH5, ETS2, DLL4, CLEC14A, CLDN5, ACKR1, ARAP3, NPR1, MCAM, NOS3, AQP1, AC255361.1, ROBO4, AOC3, SHE, PALMD, CTD-2135J3.4, THBD, GPR4, SCN4A, CD34, PCDH12,
ZFP36, ITGA7, PLPP1, GPIHBP1, AQP7, FLT1, EBF1, GIMAP6, YBX3, PLVAP, HSPB6, ENG, EMCN, CCDC3, PALM, S1PR1, CD93, AFAP1L1, SHROOM4, CYYR1, GPR146, ANGPTL2, SLIT3, CCDC69, PLK3,
CD36, CYGB, LILRB5, LDB2, SLC19A3, TNS1, BTNL9, ADCY4, TCF15, HSPG2, LIMS2, NMUR1, ACVRL1, TCN2, PHLDB1, SOX18, SIK2, JAM2, LPL, CEP112, SLC12A4, ITPKC, C11orf96, SORBS1, GDF10,
DEPP1, AL513122.2, EFNB1, SLC29A4, RDH5, GPX3, CTIF, TACR1, HIC1, ARHGAP31, TAMALIN, EBF2, FOSB, ECM2, SH2D3C, ADCYAP1R1, ECSCR, RAMP2, KREMEN1, CSRNP1, FNDC4, LMOD1, TP63, KDR, FOXO1,
CCL14, MAPKBP1, ADGRA2, CFD, CREB5, TCF4, KANK1, RFX2, SKI, ITSN1, MGLL, PCOLCE2, MEOX2, CNTNAP3B, PTH1R, ZBTB47, CYB5R3, PECAM1, GIMAP8, DCHS1, APOLD1, PLIN1, ADRA2A, BCL6B, DAAM2,
C14orf180, ACACB, LTBP4, TRARG1, ARHGEF40, GALNT16, RETSAT, TNXB, MLXIPL, PKDCC, FADS3, MARK1, KLF6, KCNIP2, HSPB2-C11orf52, CIDEC, TNN, SAMD5, NATD1, RAET1E, DUSP7, GABARAPL1, GPD1, KCTD12, DGAT2,
LIPE, ARHGAP23, KLF13, SEMA6B, ADAMTSL4, ADIPOQ, PNMA8B, MXRA7, ACVR1C, EVA1C, SELE, TNFRSF1B, GYPC, BMX, HSPB7, RAPGEF3, RBP7, CLEC3B, HRC, IL6R, NRN1, SIRPA, TMEM37, ANKRD29, PHYHIP,
CLEC1A, TPPP, SORBS3, ITPRIP, PPFIBP1, PDZD2, PEAR1, RBMS2, DPT, RHOJ, FILIP1L, ZNF423, PER1, TNS2, PLAC9, TFEB, KLF2, TSHZ3, EHD4, TGFBR2, RNF122, PLIN4, LRRC32, ADAMTS4, LEP,
GALNT15, EGFL7, GFOD1, TRAF3IP2, LGI4, SPARCL1, IL4R, PLEKHO2, VEGFD, ADAMTS5, DENND2B, GNAL, CMIP, CAVIN1, CARD6, B3GNT5, MRGPRF, MAP7D1, SVEP1, PNPLA2, SV2B, LRP1, PPM1F, STAT5A, ALDH1L1,
EOGT, FES, CPXM2, TRIM29, VSIR, AQP7P1, CNTFR, EGR1, CLMP, COL5A3, GARRE1, KDSR, TBX15, MFAP4, HIVEP2, MCC, APLNR, CPM, PODN, SLC7A10, ATP1A2, ZNF219, AVPR2, ALDH2, JUNB,
ANKRD65, IFI16, PML, CSF3, GIMAP1-GIMAP5, IRAG1, ITGA1, GDPD5, GNAI1, MRAS, GRID1, PLPP7, ZCCHC24, OLFML2A, ASPNAT, LRRN4CL, SCARA5, CDH23, PLEKHG1, FHL1, PXDC1, LUZP1, EBF3, TNFSF12, ADAM33

Transcription factor: SOX7 (SRY-box transcription factor 7)
